# oxidation-dependent protein catabolic process

Organism: Schizosaccharomyces pombe
Source: Gene Ontology annotations
Aspect: biological process
Evidence codes: IEA electronic annotation

The chemical reactions and pathways resulting in the breakdown of a protein or peptide by hydrolysis of its peptide bonds, initiated by the oxidation of one or more amino acid residues in the protein.

Genes annotated directly (1):
- lon1 (Lon protease): involved in, IEA

Identifier: GO:0070407
Synonyms: oxidation-dependent protein breakdown; oxidation-dependent protein catabolism; oxidation-dependent protein degradation; oxidation-dependent proteolysis; oxidized protein catabolic process
Parent terms: is a modification-dependent protein catabolic process
